# Thyroid Diseases

Organism: Homo sapiens
Source: Enrichr library DisGeNET
Set type: genes associated with a disease
Resource: https://www.disgenet.org

Genes (139):
ABCB1, ALB, BCL2, BRAF, CALCA, CASR, CCDC6, CCL2, CCL5, CCR5, CD34, CD40, CD83, CNST, COL7A1, CTLA4, CTSB, CTSL, CXCL10, CXCL12, CXCR3, CYP2R1, DCTN4, DIO1, DIO2,
DUOX1, EPCAM, F9, FASLG, FCRL3, FOS, FOSB, FOSL1, FOXP3, FSHR, GAD1, GAD2, GHRL, GLIS3, GNB3, GTF2H1, GULP1, HLA-A, HLA-DRB1, HSD17B7, HT, ICAM1, ID2, ID3, IKZF3,
IL12A, IL12RB1, IL13, IL15, IL17A, IL17D, IL1B, IL22, IL23R, IL2RA, IL4, IL6, INSL3, INSR, IRAK1, IRF5, ITGB5, JUN, JUNB, JUND, KHDRBS1, KIT, KLF9, LGALS1, LGALS3,
LRP2, MBL2, MECP2, MEN1, MIR125A, MMEL1, MPZL2, NCOA4, NKX2-1, NOX4, NRP2, NUP62, PAX8, POU2AF1, PTCH1, PTEN, PTGDS, PTGS2, PTPN22, PTTG1IP, RAI1, RBM45, RET, RXRB, S100A1,
S100B, SECISBP2, SEL1L, SH2B3, SLC16A2, SLC26A4, SLC5A5, SMOC2, SPIB, SQSTM1, SSTR2, STAT3, STAT4, STATH, TAS2R38, TBC1D9, TBX21, TBX3, TG, TGFB1, TGOLN2, THRB, TNF, TNFRSF11B, TNFRSF1A,
TNFSF10, TNFSF15, TNPO3, TPO, TRU-TCA1-1, TSHR, TXNRD2, UCP2, VAV3, VDR, XIAP, ZFAT, ZNF395, ZNF676
